Phenotype: abnormal chondrocyte morphology
Species: Mus musculus
Database: Mouse Genome Informatics, Mammalian Phenotype annotations of single-gene genotypes
Description: any structural anomaly of a polymorphic cell that forms cartilage
Identifier: MP:0000166
Parent terms: is a abnormal cartilage morphology
Child terms with annotated genes: decreased chondrocyte number (15); increased chondrocyte number (4); abnormal chondrocyte differentiation (24)

Genes whose perturbation gives this phenotype (47):
- Col2a1 (collagen, type II, alpha 1): Col2a1<tm1Prc>/Col2a1<tm1Prc> PMID:7590256; Col2a1<tm1Prc>/Col2a1<+> PMID:7590256; Col2a1<Dmm>/Col2a1<Dmm> PMID:7276808; 5 more
- Ank (progressive ankylosis): Ank<ank>/Ank<ank> PMID:1659102
- Tnfsf11 (tumor necrosis factor (ligand) superfamily, member 11): Tnfsf11<tm1Ywc>/Tnfsf11<tm1Ywc> PMID:10984520
- Mmp14 (matrix metallopeptidase 14 (membrane-inserted)): Mmp14<tm1Hbh>/Mmp14<tm1Hbh> PMID:10520996; Mmp14<tm1Hbh>/Mmp14<tm1Hbh> PMID:18022611
- Gnptab (N-acetylglucosamine-1-phosphate transferase, alpha and beta subunits): Gnptab<Gt(OST97730)Lex>/Gnptab<Gt(OST97730)Lex> PMID:17962477; Gnptab<tm1Kkol>/Gnptab<tm1Kkol> PMID:24127423; Gnptab<nym>/Gnptab<nym> PMID:25107912; 1 more
- can (cartilage anomaly): can/can PMID:5548212
- Cbfb (core binding factor beta): Cbfb<tm2Ppl>/Cbfb<tm2Ppl> PMID:12434156
- Enpp1 (ectonucleotide pyrophosphatase/phosphodiesterase 1): Enpp1<ttw>/Enpp1<ttw> PMID:8055108
- Matn3 (matrilin 3): Matn3<tm1Mbri>/Matn3<tm1Mbri> PMID:17517694; Matn3<tm1Mbri>/Matn3<+> PMID:17517694
- Ccn3 (cellular communication network factor 3): Ccn3<tm1Cabo>/Ccn3<+> PMID:18289368; Ccn3<tm1Cabo>/Ccn3<tm1Cabo> PMID:18289368
- Papss2 (3'-phosphoadenosine 5'-phosphosulfate synthase 2): Papss2<bm>/Papss2<bm> PMID:6151297
- Intu (inturned planar cell polarity protein): Intu<dtm>/Intu<dtm> PMID:25774014
- Spart (spartin): Spart<tm1.1Xen>/Spart<tm1.1Xen> PMID:22619377
- Csgalnact1 (chondroitin sulfate N-acetylgalactosaminyltransferase 1): Csgalnact1<tm1.1Migar>/Csgalnact1<tm1.1Migar> PMID:30459452
- Smad3 (SMAD family member 3): Smad3<tm1Cxd>/Smad3<tm1Cxd> PMID:11285272
- Spry2 (sprouty RTK signaling antagonist 2): Spry2<tm1.1Mrt>/Spry2<tm1.1Mrt> PMID:34423857
- Acan (aggrecan): Acan<cmd>/Acan<cmd> PMID:632744
- Mir455 (microRNA 455): Mir455<em1Zhizh>/Mir455<em1Zhizh> PMID:29748607
- Ghr (growth hormone receptor): Ghr<tm1Arge>/Ghr<tm1Arge> PMID:11133160
- Dym (dymeclin): Dym<Gt(GTR1.3)1Rul>/Dym<Gt(GTR1.3)1Rul> PMID:18852472
- Vdr (vitamin D (1,25-dihydroxyvitamin D3) receptor): Vdr<tm1Mbd>/Vdr<tm1Mbd> PMID:15976027
- Trip11 (thyroid hormone receptor interactor 11): Trip11<m1Mawa>/Trip11<m1Mawa> PMID:20089971
- Tnfsf14 (tumor necrosis factor (ligand) superfamily, member 14): Tnfsf14<tm1Kpf>/Tnfsf14<tm1Kpf> PMID:29178458
- Derl2 (Der1-like domain family, member 2): Derl2<tm1.2Hpl>/Derl2<tm1.2Hpl> PMID:21220515
- Mia (MIA SH3 domain containing): Mia<tm1Rbu>/Mia<tm1Rbu> PMID:11839810
- Col11a2 (collagen, type XI, alpha 2): Col11a2<tm1Mne>/Col11a2<tm1Mne> PMID:11668593
- Acp5 (acid phosphatase 5, tartrate resistant): Acp5<tm1Ahdm>/Acp5<tm1Ahdm> PMID:8898228
- Idua (iduronidase, alpha-L): Idua<tm1Clk>/Idua<tm1Clk> PMID:9097952
- Trps1 (transcriptional repressor GATA binding 1): Trps1<tm1Ymur>/Trps1<tm1Ymur> PMID:17997399
- Prickle1 (prickle planar cell polarity protein 1): Prickle1<tm1.2Asw>/Prickle1<tm1.2Asw> PMID:25190059
- Fgfr3 (fibroblast growth factor receptor 3): Fgfr3<tm1Cxd>/Fgfr3<tm1Cxd> PMID:9887329; Fgfr3<tm1.1Iwa>/Fgfr3<+> PMID:11406607; Fgfr3<tm5.1Cxd>/Fgfr3<+> PMID:11181569
- Hspg2 (perlecan (heparan sulfate proteoglycan 2)): Hspg2<tm1Ref>/Hspg2<tm1Ref> PMID:10579729
- Runx2 (runt related transcription factor 2): Runx2<tm1Kish>/Runx2<tm1Kish> PMID:10593408; Runx2<tm1Mjo>/Runx2<tm1Mjo> PMID:10072783
- Lrp4 (low density lipoprotein receptor-related protein 4): Lrp4<tm1Her>/Lrp4<tm1Her> PMID:16207730
- Comp (cartilage oligomeric matrix protein): Comp<tm1Mbri>/Comp<tm1Mbri> PMID:17588960; Comp<tm2.1Mbri>/Comp<tm2.1Mbri> PMID:22006726
- Cant1 (calcium activated nucleotidase 1): Cant1<tm1.2Aros>/Cant1<tm1.2Aros> PMID:30439444
- Igf1 (insulin-like growth factor 1): Igf1<tm1Arge>/Igf1<tm1Arge> PMID:11133160
- Flnb (filamin, beta): Flnb<Gt(XD076)Byg>/Flnb<Gt(XD076)Byg> PMID:17606870; Flnb<tm1Vshn>/Flnb<tm1Vshn> PMID:17510210
- Ncdn (neurochondrin): Ncdn<tm1Afu>/Ncdn<+> PMID:14559245
- Fgfr2 (fibroblast growth factor receptor 2): Fgfr2<m1Sgg>/Fgfr2<m1Sgg> PMID:20503384; Fgfr2<m1Sgg>/Fgfr2<+> PMID:20503384
- Col11a1 (collagen, type XI, alpha 1): Col11a1<cho>/Col11a1<cho> PMID:4100752; Col11a1<cho>/Col11a1<+> PMID:13130470
- Mia3 (MIA SH3 domain ER export factor 3): Mia3<tm1Lex>/Mia3<tm1Lex> PMID:21606205
- Atf2 (activating transcription factor 2): Atf2<tm1Glm>/Atf2<tm1Glm> PMID:8538792
- Hyal1 (hyaluronoglucosaminidase 1): Hyal1<tm1Stn>/Hyal1<tm1Stn> PMID:18344557
- smc (spondylo-metaphyseal chondrodysplasia): smc/smc PMID:6735908
- Col27a1 (collagen, type XXVII, alpha 1): Col27a1<tm1.2Rpbh>/Col27a1<tm1.2Rpbh> PMID:22206015
- Npr2 (natriuretic peptide receptor 2): Npr2<cn>/Npr2<cn>

Further genes annotated to more specific terms (39):
Adamts17, Asap1, Bmpr1b, Chsy1, Chuk, Cilk1, Col10a1, Creb3l2, Cyp26b1, Disp1, Egfr, Evc, Fgf23, Fgf9, Fosl2, Gdf5, Gli2, Gulo, Ihh, Irs1, Itih5, Kdm6b, Mbtps2, Msx2, Nlrp3,
Pbx1, Pkdcc, Prg4, Pth1r, Pthlh, Ror2, Scube2, Shh, Sik3, Slc39a14, Spin4, Tbx15, Xylt1, Zfhx4
